# dimethylallyltranstransferase activity

Organism: Sus scrofa
Source: Gene Ontology annotations
Aspect: molecular function
Evidence codes: IEA electronic annotation

Catalysis of the reaction: dimethylallyl diphosphate + isopentenyl diphosphate = (2E)-geranyl diphosphate + diphosphate.

Genes annotated directly (2):
- GGPS1 (geranylgeranyl diphosphate synthase 1): enables, IEA
- FDPS (farnesyl diphosphate synthase): enables, IEA

Identifier: GO:0004161
Synonyms: dimethylallyltransferase activity; geranyl diphosphate synthase activity
Parent terms: is a prenyl diphosphate synthase activity
